Phenotype: Intrauterine growth retardation (part 1 of 2)
Species: Homo sapiens
Database: Human Phenotype Ontology gene annotations
Description: An abnormal restriction of fetal growth with fetal weight below the tenth percentile for gestational age.
Identifier: HP:0001511
Synonyms: Fetal growth restriction; FGR; In utero growth retardation; Intrauterine growth failure; Intrauterine growth restriction; Intrauterine growth retardation, IUGR
Parent terms: is a Growth delay
Child terms with annotated genes: Severe intrauterine growth retardation (15); Mild intrauterine growth retardation (2)

Genes with this phenotype in their diseases (662):
- CRKL: Distal 22q11.2 microdeletion syndrome (ORPHA:261330, frequent)
- HOXD13: VACTERL/VATER association (ORPHA:887, occasional)
- TRIP13: Mosaic variegated aneuploidy syndrome (ORPHA:1052, occasional)
- OBSL1: 3M syndrome (ORPHA:2616, very frequent); 3M syndrome 2 (OMIM:612921, 1/1)
- FANCM (FA complementation group M): Fanconi anemia (ORPHA:84, occasional)
- DNMT3A: Heyn-Sproul-Jackson syndrome (OMIM:618724)
- TERT: Hoyeraal-Hreidarsson syndrome (ORPHA:3322, very frequent); Dyskeratosis congenita (ORPHA:1775, frequent)
- SMARCA2: intellectual disability-sparse hair-brachydactyly syndrome (OMIM:601358, 10/34)
- ERCC5: cerebrooculofacioskeletal syndrome 3 (OMIM:616570); COFS syndrome (ORPHA:1466, frequent)
- FOXRED1: Isolated complex I deficiency (ORPHA:2609, very frequent)
- SNORD116-1: Prader-Willi syndrome (OMIM:176270, 50/244)
- RNU4ATAC: Roifman syndrome (ORPHA:353298, frequent); Lowry-Wood syndrome (OMIM:226960, 3/3); microcephalic osteodysplastic primordial dwarfism type I (OMIM:210710, 6/10); 2 more
- NDUFA9: Isolated complex I deficiency (ORPHA:2609, very frequent)
- TFAM: mitochondrial DNA depletion syndrome 15 (hepatocerebral type) (OMIM:617156, 2/2)
- CHRNA1 (cholinergic receptor nicotinic alpha 1 subunit): lethal multiple pterygium syndrome (OMIM:253290)
- SMC3 (structural maintenance of chromosomes 3): Cornelia de Lange syndrome (ORPHA:199, frequent)
- RAB3GAP1: Micro syndrome (ORPHA:2510, frequent)
- CWC27: Brachydactyly-short stature-retinitis pigmentosa syndrome (ORPHA:166035, occasional); metaphyseal chondrodysplasia-retinitis pigmentosa syndrome (OMIM:250410, 1/10)
- SDHA (succinate dehydrogenase complex flavoprotein subunit A): Isolated succinate-CoQ reductase deficiency (ORPHA:3208, occasional)
- SAMD9: MIRAGE syndrome (OMIM:617053)
- NKX2-6: Tetralogy of Fallot (ORPHA:3303, very frequent)
- DYRK1A: Intellectual disability syndrome due to a DYRK1A point mutation (ORPHA:464311, frequent); DYRK1A-related intellectual disability syndrome due to 21q22.13q22.2 microdeletion (ORPHA:268261, frequent); DYRK1A-related intellectual disability syndrome (OMIM:614104, 2/2)
- FANCL: Fanconi anemia (ORPHA:84, occasional); Fanconi anemia complementation group L (OMIM:614083, 2/3)
- LMBRD1 (LMBR1 domain containing 1): Methylmalonic acidemia with homocystinuria type cblF (ORPHA:79284, frequent)
- NDUFAF4: Isolated complex I deficiency (ORPHA:2609, very frequent); mitochondrial complex I deficiency, nuclear type 15 (OMIM:618237)
- SNAPIN (SNAP associated protein): neurodevelopmental disorder with structural brain abnormalities and craniofacial abnormalities (OMIM:621393, 1/1)
- YY1 (YY1 transcription factor): Gabriele-de Vries syndrome (ORPHA:506358, frequent); Gabriele de Vries syndrome (OMIM:617557)
- RNF2: Luo-Schoch-Yamamoto syndrome (OMIM:619460, 2/2)
- ACADS: Short chain acyl-CoA dehydrogenase deficiency (ORPHA:26792, very rare)
- PET100: mitochondrial complex IV deficiency, nuclear type 12 (OMIM:619055, 1/1)
- OSGEP: Galloway-Mowat syndrome (ORPHA:2065, frequent); Galloway-Mowat syndrome 3 (OMIM:617729)
- ARL6IP6: Cutis marmorata telangiectatica congenita (ORPHA:1556, occasional)
- MTRR: Methylcobalamin deficiency type cblE (ORPHA:2169, frequent)
- CEP152: Seckel syndrome (ORPHA:808, very frequent)
- PDE6D: Joubert syndrome 22 (OMIM:615665)
- EVC2: Ellis-Van Creveld syndrome (ORPHA:289, frequent)
- JMJD1C (jumonji domain containing 1C): 22q11.2 deletion syndrome (ORPHA:567, occasional)
- COG1: COG1-congenital disorder of glycosylation (OMIM:611209)
- TUBGCP6: Autosomal recessive chorioretinopathy-microcephaly syndrome (ORPHA:2518, frequent)
- ZFP57: Transient neonatal diabetes mellitus (ORPHA:99886, very frequent); diabetes mellitus, transient neonatal, 1 (OMIM:601410)
- KIF5C: complex cortical dysplasia with other brain malformations 2 (OMIM:615282, 1/1)
- NDUFAF2: Isolated complex I deficiency (ORPHA:2609, very frequent)
- MCM5: Meier-Gorlin syndrome 8 (OMIM:617564, 1/1)
- SCUBE3: short stature, facial dysmorphism, and skeletal anomalies with or without cardiac anomalies 2 (OMIM:619184, 8/11)
- TRAF7: cardiac, facial, and digital anomalies with developmental delay (OMIM:618164, 1/7)
- PDHB (pyruvate dehydrogenase E1 subunit beta): Pyruvate dehydrogenase E1-beta deficiency (ORPHA:255138, occasional)
- ZNF699: DEGCAGS syndrome (OMIM:619488, 3/13)
- IARS2: Leigh syndrome (ORPHA:506, very rare)
- NF1: 17q11 microdeletion syndrome (ORPHA:97685, occasional)
- SEC61A1: hyperuricemic nephropathy, familial juvenile type 4 (OMIM:617056)
- TGIF1: Microform holoprosencephaly (ORPHA:280200, frequent)
- HADH (hydroxyacyl-CoA dehydrogenase): Hyperinsulinism due to short chain 3-hydroxylacyl-CoA dehydrogenase deficiency (ORPHA:71212, very frequent)
- XPO1: 2p15p16.1 microdeletion syndrome (ORPHA:261349, frequent)
- ATP5F1A: combined oxidative phosphorylation deficiency 22 (OMIM:616045, 1/2)
- INS: MODY (ORPHA:552, occasional); Isolated permanent neonatal diabetes mellitus (ORPHA:99885, frequent); maturity-onset diabetes of the young type 10 (OMIM:613370)
- PUF60: 8q24.3 microdeletion syndrome (ORPHA:508488, frequent); 8q24.3 microdeletion syndrome (OMIM:615583, 3/6)
- AUTS2: autism spectrum disorder due to AUTS2 deficiency (OMIM:615834, 1/2)
- TONSL: SPONASTRIME dysplasia (ORPHA:93357, frequent)
- SEC24C: 22q11.2 deletion syndrome (ORPHA:567, occasional)
- HIRA: 22q11.2 deletion syndrome (ORPHA:567, occasional)
- SMC1A (structural maintenance of chromosomes 1A): Cornelia de Lange syndrome 2 (OMIM:300590); developmental and epileptic encephalopathy, 85, with or without midline brain defects (OMIM:301044, 1/1); Cornelia de Lange syndrome (ORPHA:199, frequent)
- NDUFAF5 (NADH:ubiquinone oxidoreductase complex assembly factor 5): Isolated complex I deficiency (ORPHA:2609, very frequent); mitochondrial complex I deficiency, nuclear type 16 (OMIM:618238, 1/1)
- TBX4: 17q23.1q23.2 microdeletion syndrome (ORPHA:261279, frequent)
- POGZ: intellectual disability-microcephaly-strabismus-behavioral abnormalities syndrome (OMIM:616364, 4/21)
- ZNF335 (zinc finger protein 335): microcephalic primordial dwarfism due to ZNF335 deficiency (OMIM:615095)
- TFAP2A: Branchio-oculo-facial syndrome (ORPHA:1297, frequent); branchiooculofacial syndrome (OMIM:113620, 3/6)
- RAD51C: Fanconi anemia (ORPHA:84, occasional)
- CTDP1: Congenital cataracts-facial dysmorphism-neuropathy syndrome (ORPHA:48431, very frequent)
- ASXL1: Bohring-Opitz syndrome (ORPHA:97297, frequent); Bohring-Opitz syndrome (OMIM:605039, 6/7)
- RFX6: hypoplastic pancreas-intestinal atresia-hypoplastic gallbalder syndrome (OMIM:615710)
- BUB3: Mosaic variegated aneuploidy syndrome (ORPHA:1052, occasional)
- NDUFB11: mitochondrial complex I deficiency, nuclear type 30 (OMIM:301021, 1/1); Isolated complex I deficiency (ORPHA:2609, very frequent)
- IGF1R: Growth delay due to insulin-like growth factor I resistance (ORPHA:73273, very frequent); growth delay due to insulin-like growth factor I resistance (OMIM:270450, 4/4)
- STOX1: Preeclampsia (ORPHA:275555, occasional)
- NUBPL: Isolated complex I deficiency (ORPHA:2609, very frequent)
- MT-ND2: Isolated complex I deficiency (ORPHA:2609, very frequent)
- SOX11: intellectual developmental disorder with microcephaly and with or without ocular malformations or hypogonadotropic hypogonadism (OMIM:615866, 2/2); Coffin-Siris syndrome (ORPHA:1465, very rare)
- SLC26A2: Diastrophic dysplasia (ORPHA:628, very frequent)
- NDUFS2: Isolated complex I deficiency (ORPHA:2609, very frequent)
- CPAP: Seckel syndrome 4 (OMIM:613676, 2/2); Seckel syndrome (ORPHA:808, very frequent)
- EFEMP2: Autosomal recessive cutis laxa type 1 (ORPHA:90349, frequent)
- SIX3: Microform holoprosencephaly (ORPHA:280200, frequent)
- DLK1: Temple syndrome due to maternal uniparental disomy of chromosome 14 (ORPHA:96184, frequent); Kagami-Ogata syndrome due to paternal uniparental disomy of chromosome 14 (ORPHA:96334, very rare); Temple syndrome due to paternal 14q32.2 hypomethylation (ORPHA:254531, very frequent); 2 more
- MAD2L2: Fanconi anemia (ORPHA:84, occasional)
- NUP188: sandestig-stefanova syndrome (OMIM:618804)
- SLC35C1: Leukocyte adhesion deficiency type II (ORPHA:99843, frequent)
- PLOD3: bone fragility with contractures, arterial rupture, and deafness (OMIM:612394, 2/2)
- KDM6A: Kabuki syndrome 1 (OMIM:147920, 1/1); Kabuki syndrome 2 (OMIM:300867, 2/4)
- COG7: COG7-congenital disorder of glycosylation (OMIM:608779)
- ERCC8 (ERCC excision repair 8, CSA ubiquitin ligase complex subunit): Cockayne syndrome type 1 (OMIM:216400, 1/2); Cockayne syndrome type 2 (ORPHA:90322, very frequent)
- CDC45: Ear-patella-short stature syndrome (ORPHA:2554, very frequent)
- UBR1: Johanson-Blizzard syndrome (OMIM:243800); Johanson-Blizzard syndrome (ORPHA:2315, very frequent)
- MAGEL2: Prader-Willi syndrome (OMIM:176270, 50/244); Fetal akinesia deformation sequence (ORPHA:994, very frequent)
- RB1: Monosomy 13q14 syndrome (ORPHA:1587, very frequent)
- JUP: Lethal acantholytic erosive disorder (ORPHA:158687, occasional)
- MKRN3: Prader-Willi syndrome (OMIM:176270, 50/244)
- NCAPG2: Khan-Khan-Katsanis syndrome (OMIM:618460, 1/2)
- FANCA: Fanconi anemia (ORPHA:84, occasional)
- TM2D3: neurocardiorenal malformation syndrome (OMIM:621379, 2/2)
- PNPT1 (polyribonucleotide nucleotidyltransferase 1): Combined oxidative phosphorylation defect type 13 (ORPHA:319514, occasional)
- SV2A: developmental and epileptic encephalopathy 113 (OMIM:620772, 1/2)
- IGF2: Silver-Russell syndrome due to 11p15 microduplication (ORPHA:231144, frequent); Silver-Russell Syndrome 1 (OMIM:180860); Silver-Russell syndrome due to a point mutation (ORPHA:397590, very frequent)
- USB1: Dyskeratosis congenita (ORPHA:1775, frequent)
- NDUFA10 (NADH:ubiquinone oxidoreductase subunit A10): mitochondrial complex I deficiency, nuclear type 22 (OMIM:618243)
- MCM4: primary immunodeficiency with natural-killer cell deficiency and adrenal insufficiency (OMIM:609981, 6/6)
- SKIC2 (SKI2 subunit of superkiller complex): Trichohepatoenteric syndrome (ORPHA:84064, frequent); trichohepatoenteric syndrome 2 (OMIM:614602, 4/6)
- EEFSEC: neurodevelopmental disorder with progressive spasticity and brain abnormalities (OMIM:621102, 2/2)
- INPP4A: neurodevelopmental disorder with growth impairment, quadriparesis, and poor or absent speech (OMIM:621354, 1/1)
- SHQ1: neurodevelopmental disorder with dystonia and seizures (OMIM:619922, 1/1)
- MLXIPL (MLX interacting protein like): Williams-Beuren syndrome (OMIM:194050)
- ASXL2: Shashi-Pena syndrome (OMIM:617190, 1/6)
- DMRT2: spondylocostal dysostosis 7 (OMIM:621523, 1/1)
- FBN1: progeroid and marfanoid aspect-lipodystrophy syndrome (OMIM:616914, 1/1); Geleophysic dysplasia (ORPHA:2623, frequent)
- BCS1L: GRACILE syndrome (ORPHA:53693, very frequent); GRACILE syndrome (OMIM:603358)
- SLC25A13: Neonatal intrahepatic cholestasis due to citrin deficiency (ORPHA:247598, occasional)
- TSHZ3: 19q13.11 microdeletion syndrome (ORPHA:217346, very frequent)
- CHD7: CHARGE syndrome (ORPHA:138, occasional)
- FRA10AC1: neurodevelopmental disorder with growth retardation, dysmorphic facies, and corpus callosum abnormalities (OMIM:620113, 2/5)
- SUCLG1: mitochondrial DNA depletion syndrome 9 (OMIM:245400, 2/3)
- ARID1B: Coffin-Siris syndrome (ORPHA:1465, very rare); Coffin-Siris syndrome 1 (OMIM:135900)
- RNF113A: trichothiodystrophy 5, nonphotosensitive (OMIM:300953, 2/2); Trichothiodystrophy (ORPHA:33364, occasional)
- FOCAD: liver disease, severe congenital (OMIM:619991, 9/14)
- KCNJ11: MODY (ORPHA:552, occasional); Isolated permanent neonatal diabetes mellitus (ORPHA:99885, frequent); Transient neonatal diabetes mellitus (ORPHA:99886, very frequent)
- SMARCA4: Coffin-Siris syndrome (ORPHA:1465, very rare); intellectual disability, autosomal dominant 16 (OMIM:614609)
- DNAJC19: 3-methylglutaconic aciduria type 5 (OMIM:610198, 8/18); Dilated cardiomyopathy with ataxia (ORPHA:66634, frequent)
- NBN: Nijmegen breakage syndrome (OMIM:251260, 1/1)
- NDE1 (nudE neurodevelopment protein 1): Lissencephaly syndrome, Norman-Roberts type (ORPHA:89844, frequent); Hydranencephaly (ORPHA:2177, very frequent)
- DKC1 (dyskerin pseudouridine synthase 1): dyskeratosis congenita, X-linked (OMIM:305000); Hoyeraal-Hreidarsson syndrome (ORPHA:3322, very frequent); Dyskeratosis congenita (ORPHA:1775, frequent)
- CTBP1: Wolf-Hirschhorn syndrome (OMIM:194190, very frequent); Wolf-Hirschhorn syndrome (ORPHA:280, very frequent)
- LYN: autoinflammatory disease, systemic, with vasculitis (OMIM:620376, 2/2)
- GFM1: Hepatoencephalopathy due to combined oxidative phosphorylation defect type 1 (ORPHA:137681, occasional); hepatoencephalopathy due to combined oxidative phosphorylation defect type 1 (OMIM:609060, 1/2)
- NDUFB3: Isolated complex I deficiency (ORPHA:2609, very frequent); mitochondrial complex I deficiency, nuclear type 25 (OMIM:618246, 1/1)
- PRORP: combined oxidative phosphorylation deficiency 54 (OMIM:619737, 1/8)
- TP53RK: Galloway-Mowat syndrome (ORPHA:2065, frequent)
- C1QBP: combined oxidative phosphorylation deficiency 33 (OMIM:617713, 1/4)
- MPLKIP: Trichothiodystrophy (ORPHA:33364, occasional)
- OPA1: mitochondrial DNA depletion syndrome 14 (OMIM:621481, 1/1)
- NOTCH3: autosomal recessive cerebral arteriopathy with subcortical infarcts and leukoencephalopathy 1 (OMIM:621295, 3/12)
- APPL1: MODY (ORPHA:552, occasional)
- ADNP: ADNP-related multiple congenital anomalies - intellectual disability - autism spectrum disorder (OMIM:615873, 1/10)
- DLL1: Microform holoprosencephaly (ORPHA:280200, frequent)
- EPB41L1: intellectual disability, autosomal dominant 11 (OMIM:614257, 7/11)
- NUP133: Galloway-Mowat syndrome (ORPHA:2065, frequent)
- RIPK4: Bartsocas-Papas syndrome 1 (OMIM:263650)
- BCAP31 (B cell receptor associated protein 31): CADDS (ORPHA:369942, frequent); severe motor and intellectual disabilities-sensorineural deafness-dystonia syndrome (OMIM:300475, 3/7); Severe motor and intellectual disabilities-sensorineural deafness-dystonia syndrome (ORPHA:369939, frequent)
- COG5: COG5-CDG (ORPHA:263487, occasional)
- ESCO2: Juberg-Hayward syndrome (ORPHA:2319, very frequent)
- MTHFR: Isolated anencephaly (ORPHA:563609, frequent)
- GNA11: Cutis marmorata telangiectatica congenita (ORPHA:1556, occasional)
- GATA5: Tetralogy of Fallot (ORPHA:3303, very frequent)
- TMEM216: Meckel syndrome 2 (OMIM:603194, 2/8)
- ADAR: Aicardi-Goutieres syndrome 6 (OMIM:615010, 1/14)
- DISP1: Microform holoprosencephaly (ORPHA:280200, frequent)
- RNU5B-1: neurodevelopmental disorder with seizures and joint laxity (OMIM:621302, 3/10)
- FUT8: congenital disorder of glycosylation with defective fucosylation 1 (OMIM:618005, 3/3)
- PYCR1: autosomal recessive cutis laxa type 2B (OMIM:612940, 11/11); PYCR1-related de Barsy syndrome (OMIM:614438, 18/20)
- GTPBP3: combined oxidative phosphorylation defect type 23 (OMIM:616198, 1/12)
- ITGAV: immune dysregulation, neurodevelopmental defects, and colitis (OMIM:621375, 1/2)
- POP1: anauxetic dysplasia 2 (OMIM:617396, 2/2)
- TALDO1: transaldolase deficiency (OMIM:606003)
- TELO2 (telomere maintenance 2): TELO2-related intellectual disability-neurodevelopmental disorder (ORPHA:488642, occasional)
- FLVCR2: proliferative vasculopathy and hydranencephaly-hydrocephaly syndrome (OMIM:225790)
- RPL10 (ribosomal protein L10): intellectual developmental disorder, X-linked, syndromic 35 (OMIM:300998, 1/2)
- PRKDC: severe combined immunodeficiency due to DNA-PKcs deficiency (OMIM:615966, occasional)
- PRDM13: cerebellar dysfunction, impaired intellectual development, and hypogonadotropic hypogonadism (OMIM:619761, 1/3); pontocerebellar hypoplasia, IIA 17 (OMIM:619909, 2/8)
- ABCD1: CADDS (ORPHA:369942, frequent)
- GeneID:105259599: Silver-Russell Syndrome 1 (OMIM:180860)
- BUB1: Mosaic variegated aneuploidy syndrome (ORPHA:1052, occasional); microcephaly 30, primary, autosomal recessive (OMIM:620183, 1/2)
- BRCA1: Fanconi anemia (ORPHA:84, occasional)
- PI4KA: Combined immunodeficiency-multiple intestinal atresia (ORPHA:436252, frequent); Bilateral perisylvian polymicrogyria (ORPHA:98889, occasional)
- STT3B: STT3B-CDG (ORPHA:370924, frequent); STT3B-congenital disorder of glycosylation (OMIM:615597, 1/1)
- NUP85: Seckel syndrome (ORPHA:808, very frequent)
- WDR4: microcephaly, growth deficiency, seizures, and brain malformations (OMIM:618346, 2/2); Galloway-Mowat syndrome 6 (OMIM:618347, 1/1); Galloway-Mowat syndrome (ORPHA:2065, frequent)
- CLPB: 3-methylglutaconic aciduria, type VIIB (OMIM:616271, 3/14)
- DONSON: Meier-Gorlin syndrome 10 (OMIM:621528, 2/2); microcephaly, short stature, and limb abnormalities (OMIM:617604); microcephaly-micromelia syndrome (OMIM:251230)
- HNRNPC: intellectual developmental disorder, autosomal dominant 74 (OMIM:620688, 1/12)
- DST: lethal congenital contracture syndrome 12 (OMIM:621511, 3/5); hereditary sensory and autonomic neuropathy type 6 (OMIM:614653, 1/3)
- POT1: cerebroretinal microangiopathy with calcifications and cysts 3 (OMIM:620368, 2/2)
- CTC1: cerebroretinal microangiopathy with calcifications and cysts 1 (OMIM:612199, 11/12); Dyskeratosis congenita (ORPHA:1775, frequent)
- SIX2: SIX2-related frontonasal dysplasia (ORPHA:488437, frequent)
- GJA5: Tetralogy of Fallot (ORPHA:3303, very frequent)
- BCL11A: 2p15p16.1 microdeletion syndrome (ORPHA:261349, frequent)
- FANCG: Fanconi anemia (ORPHA:84, occasional)
- CCDC8: 3M syndrome (ORPHA:2616, very frequent)
- SC5D: Lathosterolosis (ORPHA:46059, frequent)
- TIMMDC1: Isolated complex I deficiency (ORPHA:2609, very frequent)
- SHH: Microform holoprosencephaly (ORPHA:280200, frequent)
- CDON: Microform holoprosencephaly (ORPHA:280200, frequent)
- TAPT1: complex lethal osteochondrodysplasia (OMIM:616897)
- HNF1A: MODY (ORPHA:552, occasional)
- SEC24D: Cole-Carpenter syndrome (ORPHA:2050, frequent)
- RAD51: Fanconi anemia (ORPHA:84, occasional)
- NFE2L2: immunodeficiency, developmental delay, and hypohomocysteinemia (OMIM:617744, 1/4)
- TAF1: intellectual developmental disorder, X-linked, syndromic 33 (OMIM:300966, 4/8)
- TSFM: fatal mitochondrial disease due to combined oxidative phosphorylation defect type 3 (OMIM:610505)
- PPP1R15B: Primary microcephaly-mild intellectual disability-young-onset diabetes syndrome (ORPHA:391408, frequent); microcephaly, short stature, and impaired glucose metabolism 2 (OMIM:616817)
- CREBBP: Rubinstein-Taybi syndrome due to CREBBP mutations (ORPHA:353277, occasional); Menke-Hennekam syndrome (ORPHA:592574, frequent)
- MKS1: Meckel syndrome, type 1 (OMIM:249000)
- GLB1: GM1 gangliosidosis type 1 (OMIM:230500, 2/130); GM1 gangliosidosis type 1 (ORPHA:79255, very rare)
- COG6: COG6-congenital disorder of glycosylation (OMIM:614576)
- HDAC6: X-linked dominant chondrodysplasia, Chassaing-Lacombe type (ORPHA:163966, frequent); X-linked dominant chondrodysplasia, Chassaing-Lacombe type (OMIM:300863)
- ZPR1: growth restriction, hypoplastic kidneys, alopecia, and distinctive facies (OMIM:619321, 4/4)
- FTO: lethal polymalformative syndrome, Boissel type (OMIM:612938, 3/7)
- PPP2R5D: Houge-Janssens syndrome 1 (OMIM:616355, 1/11)
- LMNA: Restrictive dermopathy (ORPHA:1662, very frequent); restrictive dermopathy 2 (OMIM:619793, 1/2)
- COQ9: encephalopathy-hypertrophic cardiomyopathy-renal tubular disease syndrome (OMIM:614654)
- FANCB: Fanconi anemia complementation group B (OMIM:300514, 4/4); Fanconi anemia (ORPHA:84, occasional); VACTERL with hydrocephalus (ORPHA:3412, very frequent)
- CRTAP: Cole-Carpenter syndrome (ORPHA:2050, frequent)
- RAB18: Micro syndrome (ORPHA:2510, frequent)
- SON: ZTTK syndrome (ORPHA:500150, frequent); ZTTK syndrome (OMIM:617140, 5/7)
- NDUFAF1: Isolated complex I deficiency (ORPHA:2609, very frequent)
- CEP57: Mosaic variegated aneuploidy syndrome (ORPHA:1052, occasional); mosaic variegated aneuploidy syndrome 2 (OMIM:614114, 2/4)
- CTNND2: Monosomy 5p syndrome (ORPHA:281, frequent)
- TAFAZZIN: Barth syndrome (ORPHA:111, occasional)
- MYOD1 (myogenic differentiation 1): Fetal akinesia deformation sequence (ORPHA:994, very frequent)
- TRIM37: Mulibrey nanism (ORPHA:2576, very frequent); mulibrey nanism (OMIM:253250, 14/38)
- TYMS: digenic dyskeratosis congenita (OMIM:620040, 1/10); Dyskeratosis congenita (ORPHA:1775, frequent)
- GON4L: Li-Takada-Miyake syndrome (OMIM:621212, 3/3)
- CEL: MODY (ORPHA:552, occasional)
- COQ4: neonatal encephalomyopathy-cardiomyopathy-respiratory distress syndrome (OMIM:616276, 1/9)
- SUPT7L: FISCHER-ZIRNSAK PROGEROID SYNDROME (OMIM:621130, 1/1)
- FMR1: Xq27.3q28 duplication syndrome (ORPHA:261483, frequent)
- NSD2: Rauch-Steindl syndrome (OMIM:619695, 6/6); Wolf-Hirschhorn syndrome (OMIM:194190, very frequent); Wolf-Hirschhorn syndrome (ORPHA:280, very frequent)
- SNRPN: Prader-Willi syndrome due to translocation (ORPHA:177907, occasional)
- FLNB: Larsen syndrome (OMIM:150250)
- ADGRG6: lethal congenital contracture syndrome 9 (OMIM:616503, 2/4)
- DNA2: Rothmund-Thomson syndrome type 4 (OMIM:620819, 2/2); Seckel syndrome (ORPHA:808, very frequent)
- HYMAI: Transient neonatal diabetes mellitus (ORPHA:99886, very frequent); Paternal uniparental disomy of chromosome 6 syndrome (ORPHA:96191, very frequent); diabetes mellitus, transient neonatal, 1 (OMIM:601410)
- WARS2: WARS2-related combined oxidative phosphorylation defect (ORPHA:572798, frequent); neurodevelopmental disorder, mitochondrial, with abnormal movements and lactic acidosis, with or without seizures (OMIM:617710)
- FGFR1: Hartsfield syndrome (ORPHA:2117, very frequent); Microform holoprosencephaly (ORPHA:280200, frequent)
- PAH (phenylalanine hydroxylase): Maternal phenylketonuria syndrome (ORPHA:2209, frequent)
- HNF4A: MODY (ORPHA:552, occasional)
- FZR1: developmental and epileptic encephalopathy 109 (OMIM:620145, 1/1)
- FOSL2: aplasia cutis-enamel dysplasia syndrome (OMIM:620789, 6/9)
- FANCD2: Fanconi anemia (ORPHA:84, occasional)
- PLK4: microcephaly and chorioretinopathy 2 (OMIM:616171, 1/7); Seckel syndrome (ORPHA:808, very frequent); Autosomal recessive chorioretinopathy-microcephaly syndrome (ORPHA:2518, frequent)
- RELN: Lissencephaly syndrome, Norman-Roberts type (ORPHA:89844, frequent)
- ARPC5: immunodeficiency 113 with autoimmunity and autoinflammation (OMIM:620565, 1/2)
- CDK13: congenital heart defects, dysmorphic facial features, and intellectual developmental disorder (OMIM:617360, 1/7)
- MEG3: Temple syndrome due to maternal uniparental disomy of chromosome 14 (ORPHA:96184, frequent); Kagami-Ogata syndrome due to paternal uniparental disomy of chromosome 14 (ORPHA:96334, very rare); Temple syndrome due to paternal 14q32.2 hypomethylation (ORPHA:254531, very frequent); 2 more
- CITED2: Tetralogy of Fallot (ORPHA:3303, very frequent)
- FH: Fumaric aciduria (ORPHA:24, occasional)
- NOP10: Dyskeratosis congenita (ORPHA:1775, frequent)
- GINS3: Meier-Gorlin syndrome 9 (OMIM:621512, 4/5)
- PSAT1: Neu-Laxova syndrome 2 (OMIM:616038, 12/12); Phosphoserine aminotransferase deficiency, infantile/juvenile form (ORPHA:284417, frequent)
- PWRN1: Prader-Willi syndrome (OMIM:176270, 50/244)
- PSPH: PSPH deficiency (OMIM:614023, 1/1)
- BLK: MODY (ORPHA:552, occasional)
- ABL1: congenital heart defects and skeletal malformations syndrome (OMIM:617602, 2/6)
- PEX5: peroxisome biogenesis disorder 2A (Zellweger) (OMIM:214110)
- NADK2 (NAD kinase 2, mitochondrial): progressive encephalopathy with leukodystrophy due to DECR deficiency (OMIM:616034, 1/1)
- CDKN1C: IMAGe syndrome (OMIM:614732, 11/11); Intrauterine growth restriction-short stature-early adult-onset diabetes syndrome (ORPHA:436144, very frequent); IMAGe syndrome (ORPHA:85173, very frequent); 1 more
- CCNQ: syndactyly-telecanthus-anogenital and renal malformations syndrome (OMIM:300707, 1/6)
- LEMD3: 12q14 microdeletion syndrome (ORPHA:94063, very frequent)
- WNT4 (Wnt family member 4): SERKAL syndrome (OMIM:611812, 3/3)
- SMARCAL1: Schimke immuno-osseous dysplasia (ORPHA:1830, very frequent); Schimke immuno-osseous dysplasia (OMIM:242900, 1/2)
- ORC6: Ear-patella-short stature syndrome (ORPHA:2554, very frequent); Meier-Gorlin syndrome 3 (OMIM:613803, 2/2)
- DSP: Lethal acantholytic erosive disorder (ORPHA:158687, occasional)
- KDR: Tetralogy of Fallot (ORPHA:3303, very frequent)
- TMEM70: mitochondrial complex V (ATP synthase) deficiency, nuclear type 2 (OMIM:614052); TMEM70-related mitochondrial encephalo-cardio-myopathy (ORPHA:1194, frequent)
- SNRPB: Cerebrocostomandibular syndrome (ORPHA:1393, frequent)
- GPKOW: Lethal intrauterine growth restriction-cortical malformation-congenital contractures syndrome (ORPHA:2570, occasional)
- PRKAR1A: Acrodysostosis 1 with or without hormone resistance (OMIM:101800, 1/5)
- NPM1: Dyskeratosis congenita (ORPHA:1775, frequent)
- NALCN: hypotonia, infantile, with psychomotor retardation and characteristic facies 1 (OMIM:615419, 2/2)
- LIFR: Stüve-Wiedemann syndrome (ORPHA:3206, frequent)
- MCTP2: Distal deletion 15q syndrome (ORPHA:1596, very frequent)
- FANCC: Fanconi anemia (ORPHA:84, occasional); Fanconi anemia complementation group C (OMIM:227645, 2/2)
- CKAP2L: Filippi syndrome (ORPHA:3255, frequent); Filippi syndrome (OMIM:272440)
- ABCC8: MODY (ORPHA:552, occasional); Isolated permanent neonatal diabetes mellitus (ORPHA:99885, frequent); Transient neonatal diabetes mellitus (ORPHA:99886, very frequent)
- KIF2A (kinesin family member 2A): complex cortical dysplasia with other brain malformations 3 (OMIM:615411, occasional)
- KMT2B: intellectual developmental disorder, autosomal dominant 68 (OMIM:619934, 4/10)
- UQCC2: mitochondrial complex III deficiency nuclear type 7 (OMIM:615824, 2/2)
- BRAF: Noonan syndrome with multiple lentigines (ORPHA:500, very frequent)
- CDC42BPB: Chilton-Okur-Chung neurodevelopmental syndrome (OMIM:619841, 1/14)
- GINS1: combined immunodeficiency due to GINS1 deficiency (OMIM:617827, 5/5)
- GMNN: Ear-patella-short stature syndrome (ORPHA:2554, very frequent)
- SMARCE1: Coffin-Siris syndrome 5 (OMIM:616938); Coffin-Siris syndrome (ORPHA:1465, very rare)
- ALG1: ALG1-congenital disorder of glycosylation (OMIM:608540)
- BIN1: myopathy, centronuclear, 2 (OMIM:255200, 3/5)
- FOXP2: 7q31 microdeletion syndrome (ORPHA:251061, occasional)
- IARS1: Growth delay-intellectual disability-hepatopathy syndrome (ORPHA:541423, very frequent); growth retardation, intellectual developmental disorder, hypotonia, and hepatopathy (OMIM:617093, 1/1)
- GNAS: Pseudopseudohypoparathyroidism (ORPHA:79445, occasional)
- XYLT1: Desbuquois dysplasia 2 (OMIM:615777, 7/7)
- PUM1: neurodevelopmental disorder with motor abnormalities, seizures, and facial dysmorphism (OMIM:620719, 1/5)
- NDUFA11: Isolated complex I deficiency (ORPHA:2609, very frequent)
- SKIC3: trichohepatoenteric syndrome 1 (OMIM:222470, 33/35); Trichohepatoenteric syndrome (ORPHA:84064, frequent)
- CANT1: Desbuquois dysplasia 1 (OMIM:251450, 7/7)
- LEMD2: Marbach-Rustad progeroid syndrome (OMIM:619322, 1/2)
- ZRSR2: orofaciodigital syndrome 21 (OMIM:301132, 3/7)
- CRIPTO (cripto, EGF-CFC family member): Microform holoprosencephaly (ORPHA:280200, frequent)
- SLC30A7: ZIEGLER-HUANG SYNDROME (OMIM:620501, 2/2)
- DBR1: encephalitis, acute, infection (viral)-induced, susceptibility to, 11 (OMIM:619441, 1/7); xerosis and growth failure with immune and pulmonary dysfunction syndrome (OMIM:620510, 1/1); Trichothiodystrophy (ORPHA:33364, occasional)
- EXOSC9: pontocerebellar hypoplasia, type 1D (OMIM:618065)
- B3GLCT: Peters plus syndrome (OMIM:261540, 43/49); Peters plus syndrome (ORPHA:709, very frequent)
- PARN: dyskeratosis congenita, autosomal recessive 6 (OMIM:616353, 1/4); Hoyeraal-Hreidarsson syndrome (ORPHA:3322, very frequent); Dyskeratosis congenita (ORPHA:1775, frequent)
- YIF1B: Kaya-Barakat-Masson syndrome (OMIM:619125, 1/6)
- MTO1: mitochondrial hypertrophic cardiomyopathy with lactic acidosis due to MTO1 deficiency (OMIM:614702, 2/3)
- SLX4: Fanconi anemia (ORPHA:84, occasional)
- KMT2D: Kabuki syndrome 1 (OMIM:147920, 1/1); choanal atresia-athelia-hypothyroidism-delayed puberty-short stature syndrome (OMIM:620186, 2/9)
- SEC31A: neurodevelopmental disorder with spastic quadriplegia, optic atrophy, seizures, and structural brain anomalies (OMIM:618651, 2/2)
- EMILIN1 (elastin microfibril interfacer 1): arterial tortuosity-bone fragility syndrome (OMIM:620908, 2/6)
- MADD: deeah syndrome (OMIM:619004, 3/14); neurodevelopmental disorder with dysmorphic facies, impaired speech, and hypotonia (OMIM:619005, 1/8)
- KAT6A: autosomal dominant intellectual disability-craniofacial anomalies-cardiac defects syndrome (OMIM:616268, 1/4)
- NDUFS3: Isolated complex I deficiency (ORPHA:2609, very frequent)
- TBC1D20: Micro syndrome (ORPHA:2510, frequent)
- AARS1: developmental and epileptic encephalopathy, 29 (OMIM:616339, 2/3); Trichothiodystrophy (ORPHA:33364, occasional)
- GATA4: 8p23.1 microdeletion syndrome (ORPHA:251071, very frequent); Tetralogy of Fallot (ORPHA:3303, very frequent)
- PLXND1: Common arterial trunk (ORPHA:3384, frequent); congenital heart defects, multiple types, 9 (OMIM:620294, 1/4)
- IL6ST (interleukin 6 cytokine family signal transducer): Stuve-Wiedemann syndrome 2 (OMIM:619751, 3/3)
- SEMA3E: CHARGE syndrome (ORPHA:138, occasional)
- UBE2T: Fanconi anemia (ORPHA:84, occasional)
- KCNK3: developmental delay with sleep apnea (OMIM:621402, 4/9)
- CDCA7: immunodeficiency-centromeric instability-facial anomalies syndrome 3 (OMIM:616910)
- GATB: combined oxidative phosphorylation deficiency 41 (OMIM:618838, 2/9)
- ABCB7: X-linked sideroblastic anemia with ataxia (OMIM:301310, 3/3)
- CPLX1: Wolf-Hirschhorn syndrome (OMIM:194190, very frequent); Wolf-Hirschhorn syndrome (ORPHA:280, very frequent)
- GATA6: heart defects, congenital, and other congenital anomalies (OMIM:600001); Pancreatic hypoplasia-diabetes-congenital heart disease syndrome (ORPHA:2255, frequent); Tetralogy of Fallot (ORPHA:3303, very frequent)
- HERC2: Prader-Willi syndrome (OMIM:176270, 50/244)
- DHCR24 (24-dehydrocholesterol reductase): Desmosterolosis (ORPHA:35107, very frequent)
- FOXH1: Microform holoprosencephaly (ORPHA:280200, frequent)
- AMFR: spastic paraplegia 89, autosomal recessive (OMIM:620379, 1/19)
- COX16: mitochondrial complex IV deficiency, nuclear type 22 (OMIM:619355, 1/2)
- FKTN: Congenital muscular dystrophy, Fukuyama type (ORPHA:272, occasional)
- P4HB: Cole-Carpenter syndrome (ORPHA:2050, frequent)
- NEUROD1 (neuronal differentiation 1): MODY (ORPHA:552, occasional)
- PTPN11: Noonan syndrome with multiple lentigines (ORPHA:500, very frequent)
